GO term: RNA polymerase II CTD heptapeptide repeat S5 kinase activity
Species: Aspergillus nidulans FGSC A4
Database: Gene Ontology annotations
Description: Catalysis of the reaction: ATP + RNA polymerase II large subunit CTD heptapeptide repeat (consensus YSPTSPS) = ADP + H+ + RNA polymerase II large subunit phosphoserine (position 5).
Identifier: GO:0140836
Synonyms: RNA polymerase II C-terminal domain S5 kinase activity
Parent terms: is a RNA polymerase II CTD heptapeptide repeat kinase activity
Aspect: molecular function
Evidence codes: IEA electronic annotation

Genes annotated directly (1):
- kin28 (TFIIH complex serine/threonine-protein kinase subunit KIN28): enables, IEA
